# adjustment disorder

Organism: Homo sapiens
Source: Harmonizome dataset DISEASES Text-mining Gene-Disease Association Evidence Scores
Set type: disease
Association: gene-disease associations from automated text-mining of biomedical literature
Measurement: association by text-mining

A disease of mental health that is an abnormal and excessive emotional and behavioral reaction to a life stress that develops within 3 months of a life stress, and which is stronger or greater than what would be expected for the type of event that occurred. (Human Disease Ontology, DOID_507)

Genes (31):
ANKS1A TRH MEMO1 PRKCD AADACL3 EVC GOLPH3 HCRT OPRK1 FKBP5 PRL NOVA2 HTR2A FLNA RDH11 PPP2CA RFXANK CRLF1 PLIN1 GHSR RNASE2 CRHR1 DCXR TPH1 ELP1
SLC6A4 LEPR MAOB NPS LEP CRH
